# PC(20:3(5Z,8Z,11Z)/22:4(7Z,10Z,13Z,16Z))

Organism: Homo sapiens
Source: Harmonizome dataset HMDB Metabolites of Enzymes
Set type: metabolite
Association: protein-metabolite associations by manual literature curation
Measurement: association by literature curation

Genes (77):
- ABCB4 (ATP binding cassette subfamily B member 4)
- APOA5 (apolipoprotein A5)
- ARFGAP1 (ARF GTPase activating protein 1)
- ATP10A (ATPase phospholipid transporting 10A (putative))
- ATP10B (ATPase phospholipid transporting 10B (putative))
- ATP10D (ATPase phospholipid transporting 10D (putative))
- ATP11A (ATPase phospholipid transporting 11A)
- ATP11B (ATPase phospholipid transporting 11B (putative))
- ATP11C (ATPase phospholipid transporting 11C (ATP11C blood group))
- ATP8A1 (ATPase phospholipid transporting 8A1)
- ATP8A2 (ATPase phospholipid transporting 8A2)
- ATP8B1 (ATPase phospholipid transporting 8B1)
- ATP8B2 (ATPase phospholipid transporting 8B2)
- ATP8B3 (ATPase phospholipid transporting 8B3)
- ATP8B4 (ATPase phospholipid transporting 8B4 (putative))
- ATP9A (ATPase phospholipid transporting 9A)
- BDH1 (3-hydroxybutyrate dehydrogenase 1)
- CEPT1 (choline/ethanolamine phosphotransferase 1)
- CHKA (choline kinase alpha)
- CHPT1 (choline phosphotransferase 1)
- CLC (Charcot-Leyden crystal galectin)
- LCAT (lecithin-cholesterol acyltransferase)
- LPCAT1 (lysophosphatidylcholine acyltransferase 1)
- LPCAT2 (lysophosphatidylcholine acyltransferase 2)
- LPCAT3 (lysophosphatidylcholine acyltransferase 3)
- LRAT (lecithin retinol acyltransferase)
- LYPLA1 (lysophospholipase 1)
- LYPLA2 (lysophospholipase 2)
- MOGAT2 (monoacylglycerol O-acyltransferase 2)
- PCTP (phosphatidylcholine transfer protein)
- PCYT1A (phosphate cytidylyltransferase 1A, choline)
- PCYT1B (phosphate cytidylyltransferase 1B, choline)
- PEBP1 (phosphatidylethanolamine binding protein 1)
- PEBP4 (phosphatidylethanolamine binding protein 4)
- PEMT (phosphatidylethanolamine N-methyltransferase)
- PITPNA (phosphatidylinositol transfer protein alpha)
- PITPNB (phosphatidylinositol transfer protein beta)
- PITPNM1 (phosphatidylinositol transfer protein membrane associated 1)
- PITPNM2 (phosphatidylinositol transfer protein membrane associated 2)
- PITPNM3 (PITPNM family member 3)
- PLA2G10 (phospholipase A2 group X)
- PLA2G12A (phospholipase A2 group XIIA)
- PLA2G12B (phospholipase A2 group XIIB)
- PLA2G15 (phospholipase A2 group XV)
- PLA2G1B (phospholipase A2 group IB)
- PLA2G2A (phospholipase A2 group IIA)
- PLA2G2C (phospholipase A2 group IIC)
- PLA2G2D (phospholipase A2 group IID)
- PLA2G2E (phospholipase A2 group IIE)
- PLA2G2F (phospholipase A2 group IIF)
- PLA2G3 (phospholipase A2 group III)
- PLA2G4A (phospholipase A2 group IVA)
- PLA2G4B (phospholipase A2 group IVB)
- PLA2G4C (phospholipase A2 group IVC)
- PLA2G4D (phospholipase A2 group IVD)
- PLA2G4E (phospholipase A2 group IVE)
- PLA2G4F (phospholipase A2 group IVF)
- PLA2G5 (phospholipase A2 group V)
- PLA2G6 (phospholipase A2 group VI)
- PLB1 (phospholipase B1)
- PLCD3 (phospholipase C delta 3)
- PLD1 (phospholipase D1)
- PLD2 (phospholipase D2)
- PLD3 (phospholipase D family member 3)
- PLD4 (phospholipase D family member 4)
- PLD6 (phospholipase D family member 6)
- PLSCR1 (phospholipid scramblase 1)
- PLSCR2 (phospholipid scramblase 2)
- PLSCR3 (phospholipid scramblase 3)
- PLSCR4 (phospholipid scramblase 4)
- PLSCR5 (phospholipid scramblase family member 5)
- PLTP (phospholipid transfer protein)
- PNPLA6 (patatin like domain 6, lysophospholipase)
- PTDSS1 (phosphatidylserine synthase 1)
- SCGB1A1 (secretoglobin family 1A member 1)
- SGMS1 (sphingomyelin synthase 1)
- SGMS2 (sphingomyelin synthase 2)

Link: http://www.hmdb.ca/metabolites/HMDB08384
